Organism: Homo sapiens
Source: miEAA, miRWalk GO mature

microRNAs (24):
- hsa-let-7b-5p
- hsa-miR-1-3p
- hsa-miR-106b-5p
- hsa-miR-124-3p
- hsa-miR-145-5p
- hsa-miR-155-5p
- hsa-miR-16-5p
- hsa-miR-181a-5p
- hsa-miR-19b-3p
- hsa-miR-21-5p
- hsa-miR-25-3p
- hsa-miR-26b-5p
- hsa-miR-30a-5p
- hsa-miR-335-5p
- hsa-miR-34a-5p
- hsa-miR-374b-5p
- hsa-miR-532-3p
- hsa-miR-615-3p
- hsa-miR-744-5p
- hsa-miR-877-3p
- hsa-miR-9-5p
- hsa-miR-92a-3p
- hsa-miR-98-5p
- hsa-miR-99a-5p

microRNA set: GO0030276 clathrin binding
